GO term: signal transduction
Species: Saccharomyces cerevisiae S288C
Database: Gene Ontology annotations
Description: The cellular process in which a signal is conveyed to trigger a change in the activity or state of a cell. Signal transduction begins with reception of a signal (e.g. a ligand binding to a receptor or receptor activation by a stimulus such as light), or for signal transduction in the absence of ligand, signal-withdrawal or the activity of a constitutively active receptor. Signal transduction ends with regulation of a downstream cellular process, e.g. regulation of transcription or regulation of a metabolic process. Signal transduction covers signaling from receptors located on the surface of the cell and signaling via molecules located within the cell. For signaling between cells, signal transduction is restricted to events at and within the receiving cell.
Identifier: GO:0007165
Parent terms: is a cellular process; is a regulation of cellular process; part of cell communication; part of signaling; part of cellular response to stimulus
Child terms with annotated genes: signal transduction involved in filamentous growth (13); cell surface receptor signaling pathway (2); G protein-coupled receptor signaling pathway (19); carbohydrate mediated signaling (8); intracellular signal transduction (292)
Aspect: biological process
Evidence codes: IBA biological aspect of ancestor; IEA electronic annotation; IGI genetic interaction; IMP mutant phenotype; ISS sequence or structural similarity

Genes annotated directly (21):
- CMK1 (calmodulin-dependent protein kinase CMK1): involved in, IMP PMID:11743609; IBA
- COS111 (Cos111p): involved in, IMP PMID:12661761
- GAL83 (Gal83p): involved in, IGI with SIP1 PMID:10990457; IGI with SIP2 PMID:10990457; IBA; IEA
- GPA2 (guanine nucleotide-binding protein subunit alpha): involved in, IMP PMID:10454558; IEA
- KDX1 (putative protein kinase KDX1): involved in, IBA; IEA
- LST8 (TOR complex subunit LST8): involved in, IMP PMID:12719473
- MKK1 (mitogen-activated protein kinase kinase MKK1): involved in, IMP PMID:8386320
- MKK2 (putative mitogen-activated protein kinase kinase MKK2): involved in, IMP PMID:8386320
- MTH1 (Mth1p): involved in, IMP PMID:10629208
- PEX11 (Pex11p): involved in, ISS
- PKC1 (protein kinase C): involved in, IMP PMID:7874200; IEA
- RLM1 (Rlm1p): involved in, IMP PMID:7565726
- SIP1 (Sip1p): involved in, IGI with GAL83 PMID:10990457; IGI with SIP2 PMID:10990457; IBA
- SIP2 (Sip2p): involved in, IGI with GAL83 PMID:10990457; IGI with SIP1 PMID:10990457; IBA; IEA
- SLM4 (Slm4p): involved in, IMP PMID:15539461; IEA
- SLT2 (mitogen-activated serine/threonine-protein kinase SLT2): involved in, IMP PMID:8386319
- SOG2 (Sog2p): involved in, IMP PMID:12972564
- SST2 (GTPase-activating protein SST2): involved in, IMP PMID:9537998
- STD1 (Std1p): involved in, IMP PMID:10373505
- SYG1 (Syg1p): involved in, IMP PMID:7592711
- TUS1 (Rho family guanine nucleotide exchange factor TUS1): involved in, IMP PMID:11839800

Genes annotated directly: involved in, IBA (51):
- SKG3 (Skg3p)
- PTC6 (type 2C protein phosphatase PTC6)
- KEL2 (Kel2p)
- MOB2 (Mob2p)
- CAF120 (Caf120p)
- SLG1 (Slg1p)
- PTP1 (tyrosine protein phosphatase PTP1)
- MSG5 (tyrosine/serine/threonine protein phosphatase MSG5)
- RHO4 (Rho family GTPase RHO4)
- INM2 (inositol monophosphate 1-phosphatase INM2)
- AXL2 (Axl2p)
- MRK1 (putative serine/threonine protein kinase MRK1)
- YCK2 (serine/threonine protein kinase YCK2)
- TOS3 (serine/threonine protein kinase TOS3)
- WSC3 (Wsc3p)
- WSC4 (Wsc4p)
- INM1 (inositol monophosphate 1-phosphatase INM1)
- RIM11 (serine/threonine protein kinase RIM11)
- PTC2 (type 2C protein phosphatase PTC2)
- SPS1 (putative serine/threonine protein kinase SPS1)
- YCK3 (casein kinase YCK3)
- CDC42 (Rho family GTPase CDC42)
- PTP2 (tyrosine protein phosphatase PTP2)
- SKG6 (Skg6p)
- MOB1 (Mob1p)
- PTC3 (type 2C protein phosphatase PTC3)
- HRR25 (serine/threonine protein kinase HRR25)
- MID2 (Mid2p)
- MDG1 (Mdg1p)
- RHO2 (Rho family GTPase RHO2)
- CMK2 (calmodulin-dependent protein kinase CMK2)
- MCK1 (serine/threonine/tyrosine protein kinase MCK1)
- SDP1 (mitogen-activated protein kinase tyrosine protein phosphatase SDP1)
- CDC28 (cyclin-dependent serine/threonine-protein kinase CDC28)
- BMH1 (14-3-3 family protein BMH1)
- PTC4 (type 2C protein phosphatase PTC4)
- CRP1 (Crp1p)
- PTP3 (tyrosine protein phosphatase PTP3)
- RHO3 (Rho family GTPase RHO3)
- SOK1 (Sok1p)
- WSC2 (Wsc2p)
- PTC1 (type 2C protein phosphatase PTC1)
- CDC7 (serine/threonine protein kinase CDC7)
- RHO5 (Rho family GTPase RHO5)
- BMH2 (14-3-3 family protein BMH2)
- KEL1 (Kel1p)
- TDA1 (protein kinase TDA1)
- YCK1 (serine/threonine protein kinase YCK1)
- RCK2 (serine/threonine protein kinase RCK2)
- RHO1 (Rho family GTPase RHO1)
- MEK1 (serine/threonine protein kinase MEK1)

Genes annotated directly: involved in, IEA (24):
BAG7, BEM2, BEM3, CSS1, CYR1, ECM25, GPA1, LRG1, PDE2, PLC1, RAS1, RAS2, RGA1, RGA2, RGD1, RGD2, RGD3, RHB1, RSR1, RTS1, SAC7, SLN1, STE4, STE50

Further genes annotated to more specific terms (263):
AAG1, ADF1, AHK1, ALK1, ALK2, AMA1, AMN1, ARP1, ASC1, ATG32, AVO1, AVO2, BCK1, BCY1, BEM4, BFA1, BIM1, BIR1, BIT2, BIT61, BPH1, BRE1, BUB1, BUB2, BUB3,
BUD2, BUD5, BXI1, CBK1, CCR4, CDC15, CDC20, CDC24, CDC25, CDC34, CDC37, CDC53, CDC55, CEP3, CHK1, CHL1, CHL4, CLA4, CMP2, CNA1, CNB1, CSG2, CSM3, CTF19, CTF3,
DBF2, DBF20, DBF4, DCK1, DDC1, DER1, DFM1, DIA2, DMA1, DMA2, DNA2, DOT1, DPB11, DPL1, DSC3, DSL1, DSS4, DUN1, EDE1, EGO2, ELG1, ERI1, ERO1, ESC2, ETP1,
EXO1, EXO70, FAR11, FPR3, FUS3, FYV5, GAC1, GCN1, GCN2, GCN4, GDI1, GET3, GIC1, GIC2, GIN4, GIS3, GIS4, GLC7, GLC8, GPB1, GPB2, GPR1, HAC1, HKR1, HOG1,
HOP1, HRD1, HRT1, HSL1, HUG1, IBD2, IME2, IML1, IPL1, IRA1, IRA2, IRE1, KAR2, KAR9, KCC4, KIC1, KIN4, KOG1, KSP1, KSS1, LCB3, LCB4, LCB5, LCD1, LEM3,
LMO1, LTE1, MAD1, MAD2, MAD3, MBF1, MDS3, MEC1, MEC3, MF(ALPHA)1, MF(ALPHA)2, MFA1, MFA2, MKC7, MKS1, MMS4, MPS1, MRC1, MRE11, MRS6, MSB2, MUS81, NNK1, NUD1, OMA1,
OPI1, OPY2, OTU1, PBS2, PCH2, PDE1, PIK1, PIN4, PKH1, PKH2, PKH3, POL2, PPH21, PPH22, PPH3, PSK1, PSK2, PSY2, PSY4, RAD17, RAD24, RAD53, RAD6, RAD9, RCN1,
RDI1, RED1, RFC2, RFC3, RFC4, RFC5, RGS2, RGT2, RIM15, ROM1, ROM2, RPI1, RRD1, RRD2, RTG1, RTG2, RTG3, SAP190, SCH9, SCP160, SGO1, SGS1, SHO1, SIT4, SKM1,
SKN7, SKP1, SLD2, SLD3, SLM1, SLM2, SMK1, SNF3, SPA2, SPC105, SPC72, SPH1, SPO14, SPT20, SRO7, SRV2, SSK1, SSK2, SSK22, STE11, STE18, STE2, STE20, STE3, STE5,
STE7, STM1, STT4, SWE1, TAP42, TCO89, TEL1, TEM1, TIP41, TOF1, TOR1, TOR2, TPD3, TPK1, TPK2, TPK3, TRL1, TSA1, TSC11, ULI1, ULP2, VPS34, VPS64, VPS74, YAK1,
YCX1, YDL177C, YHI9, YIH1, YOS9, YPD1, YPI1, YPK1, YPK3, YPR015C, YPS1, YSY6, ZUO1
